GO term: P-TEFb complex
Species: Xenopus laevis
Database: Gene Ontology annotations
Description: A dimeric positive transcription elongation factor complex b that comprises a cyclin-dependent kinase containing the catalytic subunit, Cdk9, and a regulatory subunit, cyclin T.
Identifier: GO:0070691
Parent terms: is a cyclin/CDK positive transcription elongation factor complex
Aspect: cellular component
Evidence codes: ISS sequence or structural similarity

Genes annotated directly (2):
- cdk9.S (cyclin-dependent kinase 9 S homeolog): part of, ISS
- cdk9.L (cyclin-dependent kinase 9 L homeolog): part of, ISS
